Organism: Homo sapiens
Source: Enrichr library GeneSigDB
Set type: gene signatures transcribed from tables of published papers
Resource: https://pubmed.ncbi.nlm.nih.gov/22110038/

Up-regulated or higher (5):
CAT, EBPL, PTGS2, SELENOP, TNF

Down-regulated or lower (19):
DKK3, MAGEA9, ASAH1, ALDH3A1, S100A4, FHL1, RGS3, CNN3, FBP1, CRIP1, ALDH6A1, AREG, LY6D, KLK5, KRT7, F3, S100A2, IGFBP7, TAGLN

Gene set: 15352029-TableII
Study: PMID:15352029
